Organism: Caenorhabditis elegans
Source: WormEnrichr library Gene Interaction Hubs BioGRID 2018
Set type: interaction partners of the named gene

Genes (9):
- bar-1 (Beta-catenin/armadillo-related protein 1)
- egl-15 (Myoblast growth factor receptor egl-15;receptor protein-tyrosine kinase)
- let-23 (Receptor tyrosine-protein kinase let-23;receptor protein-tyrosine kinase)
- let-60 (Ras protein let-60)
- let-756 (Protein let-756)
- sel-12 (Presenilin sel-12)
- sem-5 (Sex muscle abnormal protein 5)
- sma-6 (Serine/threonine-protein kinase receptor sma-6)
- sos-1 (Son of sevenless homolog)

Set: plc-1
